Transcription factor: TCF24 (transcription factor 24)
Species: Homo sapiens
Database: ChEA3 tissue library, circulatory
Content: genes co-expressed with the factor in samples of this tissue

Co-expressed genes (300):
KAT7, CACNA1E, AC013470.8, IFNL3P1, KLHDC7A, UBTFL11, TBR1, RP11-401N16.2, AC091493.1, DPP6, LRRC4C, ASIC2, NMD3, GGT6, OPRK1, G6PC2, AC004386.4, ARHGAP44, RP11-613H2.2, SYT12, LDLRAD1, HTATSF1P1, OR9Q1, RP11-629F19.1, ARX,
Z97634.3, LYPD4, SENP7, OR51E2, GRM3, CPEB1, CRB1, CIROZ, SLC17A8, ADAM29, MYO3B, MARCHF6, NEK8, RP1-296G17.3, AC013474.4, CNOT7, RP11-492D6.3, HOMER2, CICP27, PPIL6, RND2, RP5-928E24.4, TPM4P1, SLC3A1, RIPPLY3,
RP11-154D6.2, FFAR2, TBX6, AARS1P1, ABC12-47043100G14.2, ABHD17AP7, AC003958.6, AC004062.2, AC004866.1, AC005040.3, AC005042.1, AC005176.1, AC005176.3, AC005178.1, AC005626.3, AC005741.2, AC005777.3, AC005794.1, AC006070.12, AC006133.7, AC006328.1, AC006328.9, AC006335.10, AC006390.4, AC006499.9,
AC007115.3, AC007322.1, AC007322.3, AC007322.5, AC007742.3, AC007967.2, AC007967.4, AC008622.1, AC008641.1, AC008984.7, AC009161.1, LINC03052, AC009237.6, AC009477.7, AC009480.4, AC009491.1, AC009892.2, AC009947.5, AC009969.1, AC010086.5, AC010141.1, AC010141.6, AC010141.8, AC010154.2, AC010518.2,
AC010518.3, AC011233.2, AC011380.1, AC012005.2, AC012075.1, AC012363.1, AC013410.2, AC013442.1, AC015818.6, AC016734.1, AC018696.4, AC018880.1, AC018902.1, AC019185.3, AC022210.1, AC023274.4, AC023274.6, AC024082.3, AC026449.1, AC027124.2, AC027124.3, AC053503.2, AC055866.1, AC062016.3, AC063956.1,
AC063956.2, AC068287.1, AC069499.1, AC073130.2, AC073464.6, AC078974.2, AC087499.8, AC087651.1, AC090955.5, AC091069.1, AC091304.1, AC092170.1, AC092601.1, AC092628.3, AC097463.2, AC097499.2, AC098784.1, AC103563.3, AC103563.6, AC104581.1, AC105009.1, AC106901.1, AC112719.1, AC114755.2, AC126407.1,
AC127391.3, AC133104.2, AC136616.3, AC137675.1, AC138623.1, AC171558.2, ADAM20P3, AF196972.10, AF228730.5, AF238380.8, AGPAT5P1, AL031601.4, AL049872.1, AL135842.1, AL138751.1, AL158839.1, AL162426.1, AL356135.1, AL591704.7, AL645922.1, AP000244.11, AP000350.8, AP000567.27, AP000648.3, AP000705.6,
AP000859.4, AP001506.1, AP001888.1, AP006294.2, AP1B1P2, APOOP3, ARAFP1, ARAFP2, ARAFP3, ARL2BPP7, ARL2BPP8, ARL5AP1, ATP5MC1P8, ATP6V0E1P4, B3GNT2P1, BCRP9, BNIP3P31, BOD1P2, BOLA3P1, BPY2DP, BRD9P1, BRK1P2, BRWD1P1, BRWD1P2, BTBD7P2,
BTG4P1, BUB1P1, C1QL1P1, CDRT15P5, C2orf69P4, CALML5, CDY12P, CDY13P, CDY14P, CDY15P, CDY17P, CDY19P, CDY1B, CDY23P, CDY2B, CDY5P, CDY8P, CDY9P, CEND1P1, CFTRP3, CH17-132F21.4, CH17-184J24.2, CH17-184J24.3, CH17-184J24.4, CH17-184J24.5,
CH17-212P11.6, CH17-212P11.8, CH17-220P3.1, CH17-220P3.2, CH17-220P3.3, CH17-223I5.1, CH17-223I5.10, CH17-223I5.7, CH17-333M13.2, CH17-60O17.6, CHEK2P3, CHEK2P4, CLUHP2, COX6CP8, CR753845.1, CR759815.1, CR847794.1, CRIP1P1, CRYGEP, CRYGGP, CST11, CST9LP2, CSTP1, CT45A8, CT45A9,
CT476828.1, CT476828.10, CT476828.11, CT476828.12, CT476828.13, CT476828.14, CT476828.15, CT476828.16, CT476828.17, CT476828.18, CT476828.19, CT476828.2, CT476828.22, CT476828.23, CT476828.24, CT476828.25, CT476828.3, CT476828.4, CT476828.6, CT476828.7, CT476828.8, CT476828.9, CT47A1, CT47A10, CT47A2,
CT47A3, CT47A4, CT47A5, CT47A6, CT47A7, CT47A8, CT47A9, CTA-21C21.1, CTA-415G2.2, CTB-47B8.4, CTB-60E11.12, CTB-83J4.3, CTC-233O10.1, CTC-258N23.3, CTC-281M20.3, CTC-394G3.1, CTC-457E21.4, CTC-457E21.7, CTC-550B14.10, CTC-575C13.3, CTC-661I16.2, CTD-2008P7.7, CTD-2031P19.4, CTD-2054H24.1, CTD-2057D4.2
